# germ cell cancer

Organism: Xenopus tropicalis
Source: Alliance of Genome Resources disease annotations
Evidence codes: IEA electronic annotation

A cell type cancer that has material basis in abnormally proliferating cells derives from germ cells.

Associated genes (10):
- alpi (alkaline phosphatase, intestinal, gene 1): implicated via orthology, IEA based on PHO8 (Sce)
- alpi.2 (alkaline phosphatase, intestinal, gene 2): implicated via orthology, IEA based on PHO8 (Sce)
- alpl (alkaline phosphatase, liver/bone/kidney): implicated via orthology, IEA based on PHO8 (Sce)
- ext1 (exostosin glycosyltransferase 1): implicated via orthology, IEA based on ttv (Dme)
- ndst1 (N-deacetylase/N-sulfotransferase (heparan glucosaminyl) 1): implicated via orthology, IEA based on sfl (Dme)
- ndst2 (N-deacetylase/N-sulfotransferase (heparan glucosaminyl) 2): implicated via orthology, IEA based on sfl (Dme)
- ndst3 (N-deacetylase/N-sulfotransferase (heparan glucosaminyl) 3): implicated via orthology, IEA based on sfl (Dme)
- ndst4 (N-deacetylase/N-sulfotransferase (heparan glucosaminyl) 4): implicated via orthology, IEA based on sfl (Dme)
- snrpa (small nuclear ribonucleoprotein polypeptide A): implicated via orthology, IEA based on snf (Dme)
- snrpb2 (small nuclear ribonucleoprotein polypeptide B): implicated via orthology, IEA based on snf (Dme)

Further genes annotated to more specific terms (72):
hras, mlh1, smad4, slc67a1, ccnd2, bax, LOC496795, pdpn, mgp, pou5f3.2, kcne1, vegfa, pcna, faslg, nlrp12, prmt5, plaat4, dicer1, fgf8, gpc3, XB5802829, foxo3, kiss1, eftud2, tert,
kcnq1, inha, igf2, braf, smarcb1, mmp2, fhit, nme2, dnaaf1, jup, LOC100491706, rb1, hmbs, wnt2b, tymp, pou5f3, fgfr2, cga, pitx2, sall4, xrcc1, mei1, pou5f3.3, LOC100496615, insr,
ctnnb1, pdgfrb, vegfb, chek2, fas, tspyl2, kit, pgm3, alb, ccna2, pdgfb, dnd1, LOC108644826, LOC108644478, smad2, msh2, st14, kras, pdgfra, timp3, cdkn2b, amhr2

Identifier: DOID:2994
Synonyms: germ cell cancers; malignant tumor of the germ cell
Parent terms: is a cell type cancer; is a Gonadal Tissue Neoplasms
Child terms with annotated genes: endodermal sinus tumor (5); ovarian germ cell cancer (1); germ cell and embryonal cancer (37); germinoma (41); mixed germ cell cancer (2); seminoma (35); testicular germ cell cancer (1); embryonal cancer (14)
